Organism: Homo sapiens
Source: Harmonizome dataset HPO Gene-Disease Associations
Set type: phenotype
Association: gene-phenotype associations by mapping disease genes to disease phenotypes
Measurement: association by data aggregation

Genes (86):
ABCA4 AIPL1 ANTXR1 ARL2BP ARL6 BEST1 CA4 CDHR1 CEP290 CERKL CFAP418 CLRN1 CNGA1 CNGB1 COL3A1 CRB1 CRX DHDDS EYS FAM161A FSCN2 GDF6 GUCA1B GUCY2D HRAS
IDH3B IMPDH1 IMPG2 IQCB1 KCNJ13 KERA KIZ KLHL7 LCA5 LMX1B LRAT MAK MERTK NEK2 NMNAT1 NR2E3 NRL OFD1 PCARE PDE6A PDE6B PDE6G PIEZO2 PLOD1 PRCD
PRDM5 PROM1 PRPF3 PRPF31 PRPF4 PRPF6 PRPF8 PRPH2 RBP3 RD3 RDH12 RGR RHO RLBP1 ROM1 RP1 RP2 RP9 RPE65 RPGR RPGRIP1 SAG SEMA4A SLC2A10 SLC7A14
SNRNP200 SPATA7 TNXB TOPORS TTC8 TUB TULP1 USH2A VSX1 ZNF469 ZNF513

Set: decreased corneal thickness
A decreased anteroposterior thickness of the cornea. (Human Phenotype Ontology, HP_0100689)
Link: http://compbio.charite.de/hpoweb/showterm?id=HP:0100689
